IL20RA
Homo sapiens, Enrichr library BioPlex 2017

Set type: proteins that physically interact with the named protein or belong to its complex
Resource: http://bioplex.hms.harvard.edu/

Genes (30):
AGBL5, ARF5, BET1, C2CD2L, CCDC8, CDC6, CERK, CYB5R1, DIP2A, DIRAS1, HDLBP, LAPTM4B, MYO5A, NFRKB, PIK3CA, PIK3CB, PIK3R1, POP4, PTPRD, RHEB, ROCK1, SLC30A1, SNX17, STAT3, STX5,
TAF7, THAP11, TNIK, UBB, UPK3BL1
